Organism: Danio rerio
Source: Alliance of Genome Resources disease annotations
Evidence codes: IEA electronic annotation

Associated genes (3):
- wfs1b (Wolfram syndrome 1b (wolframin)): implicated via orthology, IEA based on WFS1 (Hsa)
- opa1 (OPA1 mitochondrial dynamin like GTPase): implicated via orthology, IEA based on OPA1 (Hsa); IEA based on MGM1 (Sce), OPA1 (Hsa), Opa1 (Dme), Opa1 (Mmu)
- wfs1a (Wolfram syndrome 1a (wolframin)): implicated via orthology, IEA based on WFS1 (Hsa)

Disease: optic atrophy 1
An optic atrophy characterized by early childhood onset of visual impairment, temporal optic disc pallor, color vision deficits, and centrocecal scotoma of variable density that has material basis in heterozygous mutation in the OPA1 gene on chromosome 3q29.
Identifier: DOID:0111441
Synonyms: AUTOSOMAL DOMINANT OPTIC ATROPHY CLASSIC FORM; autosomal dominant optic atrophy Kjer type; dominant optic atrophies; Dominant Optic Atrophy; hereditary optic atrophy, autosomal dominant; hereditary optic atrophy, dominant
Parent terms: is a autosomal dominant disease; is a mitochondrial metabolism disease; is a Hereditary Optic Atrophies
